nabumetone
Homo sapiens, DrugCentral

Targets (5):
- CYP1A2 (cytochrome P450 family 1 subfamily A member 2): pIC50 5.301; enzyme
- MAOA (monoamine oxidase A): pIC50 6.001; enzyme
- PTGS1 (prostaglandin-endoperoxide synthase 1): pIC50 3.34; enzyme
- PTGS2 (prostaglandin-endoperoxide synthase 2): inhibitor; mechanism of action; enzyme
- SLC6A2 (solute carrier family 6 member 2): pKi 5.732; transporter
